RNAi effector complex
Dictyostelium discoideum, Gene Ontology annotations

Any protein complex that mediates the effects of small interfering RNAs on gene expression. Most known examples contain one or more members of the Argonaute family of proteins.

Identifier: GO:0031332
Parent terms: is a ribonucleoprotein complex
Aspect: cellular component
Evidence codes: IEA electronic annotation

Genes annotated directly (1):
- snd1 (Staphylococcus nuclease domain-containing protein): part of, IEA
